Organism: Mus musculus
Source: miEAA, GO Annotations indirect mature

microRNAs (49):
mmu-miR-324-3p, mmu-miR-883a-3p, mmu-miR-298-5p, mmu-miR-690, mmu-miR-466l-5p, mmu-miR-181a-5p, mmu-miR-665-3p, mmu-miR-706, mmu-miR-3089-5p, mmu-miR-3082-5p, mmu-miR-10a-5p, mmu-miR-425-5p, mmu-miR-3473c, mmu-miR-876-5p, mmu-miR-467f, mmu-miR-466f-3p, mmu-miR-546, mmu-miR-1964-5p, mmu-miR-3964, mmu-miR-466m-5p, mmu-miR-466k, mmu-miR-335-3p, mmu-miR-466n-5p, mmu-miR-10b-5p, mmu-miR-709,
mmu-miR-149-5p, mmu-miR-1199-5p, mmu-miR-3105-5p, mmu-miR-363-5p, mmu-miR-669m-5p, mmu-miR-129-5p, mmu-miR-339-5p, mmu-miR-466h-5p, mmu-miR-5135, mmu-miR-466i-5p, mmu-miR-26a-5p, mmu-miR-1946a, mmu-miR-466j, mmu-miR-759, mmu-miR-804, mmu-miR-883b-3p, mmu-miR-541-5p, mmu-miR-17-5p, mmu-miR-188-5p, mmu-miR-214-3p, mmu-miR-15a-5p, mmu-miR-466d-5p, mmu-miR-1195, mmu-miR-139-5p

microRNA set: negative regulation of type I interferon production (GO:0032480)
